Organism: Homo sapiens
Source: Harmonizome dataset CCLE Cell Line Gene Mutation Profiles
Set type: cell line
Association: gene-cell line associations by mutation of gene in cell line
Measurement: gene mutation by hybrid capture sequencing

Genes (104):
- ABL2 (ABL proto-oncogene 2, non-receptor tyrosine kinase)
- ACACA (acetyl-CoA carboxylase alpha)
- ADAM17 (ADAM metallopeptidase domain 17)
- ADAM28 (ADAM metallopeptidase domain 28)
- ADCK5 (aarF domain containing kinase 5)
- AKAP12 (A-kinase anchoring protein 12)
- AKT1 (AKT serine/threonine kinase 1)
- ALPK2 (alpha kinase 2)
- ALS2 (alsin Rho guanine nucleotide exchange factor ALS2)
- ASTN1 (astrotactin 1)
- AURKC (aurora kinase C)
- BIRC5 (baculoviral IAP repeat containing 5)
- CACNB2 (calcium voltage-gated channel auxiliary subunit beta 2)
- CARD10 (caspase recruitment domain family member 10)
- CDK11B (cyclin dependent kinase 11B)
- CDK13 (cyclin dependent kinase 13)
- CEP43 (centrosomal protein 43)
- CLTCL1 (clathrin heavy chain like 1)
- CNTN6 (contactin 6)
- COL18A1 (collagen type XVIII alpha 1 chain)
- CPAMD8 (C3 and PZP like alpha-2-macroglobulin domain containing 8)
- CREB3L2 (cAMP responsive element binding protein 3 like 2)
- CSPG4 (chondroitin sulfate proteoglycan 4)
- CUBN (cubilin)
- DACH1 (dachshund family transcription factor 1)
- DKK1 (dickkopf Wnt signaling pathway inhibitor 1)
- DNMT3B (DNA methyltransferase 3 beta)
- DTX1 (deltex E3 ubiquitin ligase 1)
- DYRK1A (dual specificity tyrosine phosphorylation regulated kinase 1A)
- EIF4G1 (eukaryotic translation initiation factor 4 gamma 1)
- EP300 (EP300 lysine acetyltransferase)
- EPHA6 (EPH receptor A6)
- FFAR2 (free fatty acid receptor 2)
- FLI1 (Fli-1 proto-oncogene, ETS transcription factor)
- FN1 (fibronectin 1)
- GNAS (GNAS complex locus)
- GRIA3 (glutamate ionotropic receptor AMPA type subunit 3)
- HDLBP (high density lipoprotein binding protein)
- HIF1A (hypoxia inducible factor 1 subunit alpha)
- HNRNPA2B1 (heterogeneous nuclear ribonucleoprotein A2/B1)
- HSP90B1 (heat shock protein 90 beta family member 1)
- IL1R1 (interleukin 1 receptor type 1)
- ILK (integrin linked kinase)
- ITPR2 (inositol 1,4,5-trisphosphate receptor type 2)
- KDM6A (lysine demethylase 6A)
- LPP (LIM domain containing preferred translocation partner in lipoma)
- LRP1B (LDL receptor related protein 1B)
- LRRK1 (leucine rich repeat kinase 1)
- MAML3 (mastermind like transcriptional coactivator 3)
- MAP3K1 (mitogen-activated protein kinase kinase kinase 1)
- MAP3K14 (mitogen-activated protein kinase kinase kinase 14)
- MAP4K4 (mitogen-activated protein kinase kinase kinase kinase 4)
- MOS (MOS proto-oncogene, serine/threonine kinase)
- MSH3 (mutS homolog 3)
- MYO3A (myosin IIIA)
- MYT1 (myelin transcription factor 1)
- NCAM1 (neural cell adhesion molecule 1)
- NCOA1 (nuclear receptor coactivator 1)
- NCOA3 (nuclear receptor coactivator 3)
- NIM1K (NIM1 serine/threonine protein kinase)
- NOS3 (nitric oxide synthase 3)
- NR1H2 (nuclear receptor subfamily 1 group H member 2)
- OBSCN (obscurin, cytoskeletal calmodulin and titin-interacting RhoGEF)
- PAX3 (paired box 3)
- PCDH15 (protocadherin related 15)
- PDE4DIP (phosphodiesterase 4D interacting protein)
- PGGT1B (protein geranylgeranyltransferase type I subunit beta)
- PIK3C2G (phosphatidylinositol-4-phosphate 3-kinase catalytic subunit type 2 gamma)
- PKHD1 (PKHD1 ciliary IPT domain containing fibrocystin/polyductin)
- PMS1 (PMS1 homolog 1, mismatch repair system component)
- PRKDC (protein kinase, DNA-activated, catalytic subunit)
- PTPRD (protein tyrosine phosphatase receptor type D)
- PXDN (peroxidasin)
- RANBP17 (RAN binding protein 17)
- RASA3 (RAS p21 protein activator 3)
- RECQL4 (RecQ like helicase 4)
- RIF1 (replication timing regulatory factor 1)
- ROBO2 (roundabout guidance receptor 2)
- RPS6KA5 (ribosomal protein S6 kinase A5)
- SACS (sacsin molecular chaperone)
- SCYL3 (SCY1 like pseudokinase 3)
- SIK3 (SIK family kinase 3)
- SORL1 (sortilin related receptor 1)
- SPEN (spen family transcriptional repressor)
- SRPK2 (SRSF protein kinase 2)
- STAG3 (STAG3 cohesin complex component)
- STK31 (serine/threonine kinase 31)
- TBCK (TBC1 domain containing kinase)
- TEC (tec protein tyrosine kinase)
- TIE1 (tyrosine kinase with immunoglobulin like and EGF like domains 1)
- TLK1 (tousled like kinase 1)
- TMEM123 (transmembrane protein 123)
- TNFRSF17 (TNF receptor superfamily member 17)
- TOP2A (DNA topoisomerase II alpha)
- TP53 (tumor protein p53)
- TP63 (tumor protein p63)
- TRIM33 (tripartite motif containing 33)
- TTN (titin)
- UNC13C (unc-13 homolog C)
- UNC79 (unc-79 subunit of NALCN channel complex)
- VEGFC (vascular endothelial growth factor C)
- VRK1 (VRK serine/threonine kinase 1)
- WIF1 (Wnt inhibitory factor 1)
- ZAP70 (zeta chain of T cell receptor associated protein kinase 70)

Set: ACCS
1-aminocyclopropane-1-carboxylate synthase homolog (Arabidopsis)(non-functional).  (NCBI Entrez Gene Database, 84680)
